# indocyanine green

Organism: Homo sapiens
Source: DSigDB
Evidence: approved drug, ChEMBL activity

Targets (5):
- KDM4A (lysine demethylase 4A): Potency 6309.6 nM
- POLK (DNA polymerase kappa): Potency 22387.2 nM
- POLI (DNA polymerase iota): Potency 12589.3 nM
- WRN (WRN RecQ like helicase): Potency 44668.4 nM
- POLH (DNA polymerase eta): Potency 7079.5 nM
